Organism: Mus musculus
Source: RegNetwork

Targets (3):
- Gps2 (G protein pathway suppressor 2)
- Tcf3 (transcription factor 3)
- Ssbp3 (single-stranded DNA binding protein 3)

Regulator: Rfx4 (regulatory factor X, 4 (influences HLA class II expression))
